Organism: Dictyostelium discoideum
Source: Gene Ontology annotations
Aspect: biological process
Evidence codes: IBA biological aspect of ancestor; IDA direct assay

Genes annotated directly (2):
- DDB_G0289987 (hypothetical protein): involved in, IDA (has input lst8; has input pikF; has input plaA; has input sgcA) PMID:29118357
- DDB_G0268236 (hypothetical protein): involved in, IBA

GO term: intracellular mRNA localization
Any process in which mRNA is transported to, or maintained in, a specific location within the cell.
Identifier: GO:0008298
Synonyms: establishment and maintenance of intracellular RNA localization; intracellular mRNA localisation; mRNA localization, intracellular
Parent terms: is a RNA localization
